Factor: ETV4 (ETS variant transcription factor 4)
Organism: Homo sapiens
Source: GTRD 20.06 (part 2 of 4)
Method: at least one ChIP-seq meta-cluster of the factor in the promoter, -1000 to +100 bp from the transcription start site

Bound genes, continued:
ENSG00000174403, ENSG00000174840, ENSG00000175170, ENSG00000176124, ENSG00000176700, ENSG00000176912, ENSG00000176933, ENSG00000177337, ENSG00000180071, ENSG00000180385, ENSG00000181135, ENSG00000181222, ENSG00000182057, ENSG00000182621, ENSG00000183586, ENSG00000184012, ENSG00000186184, ENSG00000186301, ENSG00000186448, ENSG00000187534, ENSG00000188002, ENSG00000188185, ENSG00000188223, ENSG00000196295, ENSG00000196605,
ENSG00000196826, ENSG00000197099, ENSG00000197912, ENSG00000197943, ENSG00000200084, ENSG00000203321, ENSG00000203441, ENSG00000203497, ENSG00000203546, ENSG00000203706, ENSG00000203761, ENSG00000204860, ENSG00000205464, ENSG00000205534, ENSG00000206828, ENSG00000211808, ENSG00000213160, ENSG00000213228, ENSG00000213297, ENSG00000213355, ENSG00000213888, ENSG00000213946, ENSG00000214145, ENSG00000214289, ENSG00000214347,
ENSG00000214439, ENSG00000214646, ENSG00000214826, ENSG00000214900, ENSG00000214999, ENSG00000215006, ENSG00000215110, ENSG00000215154, ENSG00000215158, ENSG00000215447, ENSG00000215838, ENSG00000215878, ENSG00000218617, ENSG00000219807, ENSG00000220804, ENSG00000221990, ENSG00000223398, ENSG00000223473, ENSG00000223508, ENSG00000223635, ENSG00000223653, ENSG00000223725, ENSG00000223734, ENSG00000223745, ENSG00000223797,
ENSG00000223799, ENSG00000224032, ENSG00000224093, ENSG00000224157, ENSG00000224311, ENSG00000224358, ENSG00000224403, ENSG00000224415, ENSG00000224418, ENSG00000224467, ENSG00000224535, ENSG00000224616, ENSG00000224647, ENSG00000224897, ENSG00000224916, ENSG00000224988, ENSG00000225039, ENSG00000225292, ENSG00000225506, ENSG00000225511, ENSG00000225513, ENSG00000225650, ENSG00000225720, ENSG00000225727, ENSG00000225730,
ENSG00000225806, ENSG00000225880, ENSG00000225969, ENSG00000225975, ENSG00000226200, ENSG00000226386, ENSG00000226435, ENSG00000226580, ENSG00000226756, ENSG00000226803, ENSG00000226853, ENSG00000226864, ENSG00000226944, ENSG00000226965, ENSG00000227036, ENSG00000227038, ENSG00000227141, ENSG00000227262, ENSG00000227492, ENSG00000227540, ENSG00000227543, ENSG00000227634, ENSG00000227671, ENSG00000227702, ENSG00000227775,
ENSG00000227946, ENSG00000227959, ENSG00000228043, ENSG00000228065, ENSG00000228175, ENSG00000228201, ENSG00000228265, ENSG00000228274, ENSG00000228293, ENSG00000228323, ENSG00000228350, ENSG00000228393, ENSG00000228432, ENSG00000228695, ENSG00000228801, ENSG00000228903, ENSG00000228917, ENSG00000228918, ENSG00000228933, ENSG00000229167, ENSG00000229291, ENSG00000229388, ENSG00000229539, ENSG00000229666, ENSG00000229862,
ENSG00000229947, ENSG00000229970, ENSG00000230061, ENSG00000230091, ENSG00000230098, ENSG00000230185, ENSG00000230201, ENSG00000230216, ENSG00000230310, ENSG00000230385, ENSG00000230438, ENSG00000230530, ENSG00000230647, ENSG00000230658, ENSG00000230832, ENSG00000230929, ENSG00000230952, ENSG00000231005, ENSG00000231170, ENSG00000231304, ENSG00000231468, ENSG00000231770, ENSG00000231840, ENSG00000231856, ENSG00000232065,
ENSG00000232098, ENSG00000232104, ENSG00000232212, ENSG00000232238, ENSG00000232445, ENSG00000232480, ENSG00000232807, ENSG00000232874, ENSG00000232912, ENSG00000233008, ENSG00000233028, ENSG00000233038, ENSG00000233058, ENSG00000233098, ENSG00000233246, ENSG00000233255, ENSG00000233396, ENSG00000233483, ENSG00000233509, ENSG00000233516, ENSG00000233720, ENSG00000233797, ENSG00000233825, ENSG00000233885, ENSG00000233937,
ENSG00000234233, ENSG00000234350, ENSG00000234494, ENSG00000234535, ENSG00000234556, ENSG00000234678, ENSG00000234690, ENSG00000234961, ENSG00000235159, ENSG00000235214, ENSG00000235237, ENSG00000235354, ENSG00000235501, ENSG00000235549, ENSG00000235910, ENSG00000235944, ENSG00000236021, ENSG00000236053, ENSG00000236153, ENSG00000236514, ENSG00000236617, ENSG00000236677, ENSG00000236751, ENSG00000236816, ENSG00000237021,
ENSG00000237126, ENSG00000237138, ENSG00000237637, ENSG00000237753, ENSG00000237854, ENSG00000237945, ENSG00000237947, ENSG00000237978, ENSG00000238123, ENSG00000238138, ENSG00000238164, ENSG00000238279, ENSG00000238290, ENSG00000239332, ENSG00000239445, ENSG00000239926, ENSG00000239969, ENSG00000240063, ENSG00000240216, ENSG00000240875, ENSG00000241146, ENSG00000242073, ENSG00000242198, ENSG00000242337, ENSG00000242911,
ENSG00000244167, ENSG00000244239, ENSG00000244255, ENSG00000244513, ENSG00000244619, ENSG00000244682, ENSG00000244879, ENSG00000245059, ENSG00000245281, ENSG00000245330, ENSG00000245552, ENSG00000245750, ENSG00000245904, ENSG00000245910, ENSG00000245958, ENSG00000246250, ENSG00000246263, ENSG00000246334, ENSG00000246560, ENSG00000246889, ENSG00000246898, ENSG00000247199, ENSG00000247317, ENSG00000247324, ENSG00000247844,
ENSG00000248121, ENSG00000248235, ENSG00000248461, ENSG00000248503, ENSG00000248515, ENSG00000248740, ENSG00000248807, ENSG00000248884, ENSG00000248925, ENSG00000248993, ENSG00000249085, ENSG00000249116, ENSG00000249262, ENSG00000249494, ENSG00000249572, ENSG00000249673, ENSG00000249740, ENSG00000249898, ENSG00000250061, ENSG00000250222, ENSG00000250299, ENSG00000250362, ENSG00000250519, ENSG00000250522, ENSG00000250938,
ENSG00000250999, ENSG00000251079, ENSG00000251161, ENSG00000251298, ENSG00000251396, ENSG00000251535, ENSG00000251583, ENSG00000251685, ENSG00000252139, ENSG00000252211, ENSG00000253133, ENSG00000253257, ENSG00000253320, ENSG00000253330, ENSG00000253428, ENSG00000253455, ENSG00000253512, ENSG00000253552, ENSG00000253553, ENSG00000253582, ENSG00000253603, ENSG00000253666, ENSG00000253669, ENSG00000253720, ENSG00000253917,
ENSG00000253981, ENSG00000254333, ENSG00000254363, ENSG00000254635, ENSG00000254678, ENSG00000254732, ENSG00000254860, ENSG00000254929, ENSG00000254979, ENSG00000255045, ENSG00000255073, ENSG00000255121, ENSG00000255198, ENSG00000255234, ENSG00000255236, ENSG00000255254, ENSG00000255292, ENSG00000255311, ENSG00000255339, ENSG00000255369, ENSG00000255400, ENSG00000255427, ENSG00000255432, ENSG00000255439, ENSG00000255507,
ENSG00000255508, ENSG00000255513, ENSG00000255517, ENSG00000255568, ENSG00000255585, ENSG00000255835, ENSG00000255966, ENSG00000255968, ENSG00000256028, ENSG00000256030, ENSG00000256044, ENSG00000256100, ENSG00000256206, ENSG00000256377, ENSG00000256500, ENSG00000256514, ENSG00000256566, ENSG00000256591, ENSG00000256594, ENSG00000256632, ENSG00000256646, ENSG00000256861, ENSG00000256925, ENSG00000256950, ENSG00000256966,
ENSG00000257052, ENSG00000257125, ENSG00000257135, ENSG00000257155, ENSG00000257303, ENSG00000257355, ENSG00000257433, ENSG00000257489, ENSG00000257512, ENSG00000257800, ENSG00000257818, ENSG00000257830, ENSG00000257839, ENSG00000257878, ENSG00000257912, ENSG00000257985, ENSG00000258017, ENSG00000258072, ENSG00000258082, ENSG00000258101, ENSG00000258168, ENSG00000258186, ENSG00000258311, ENSG00000258325, ENSG00000258384,
ENSG00000258404, ENSG00000258457, ENSG00000258465, ENSG00000258539, ENSG00000258620, ENSG00000258633, ENSG00000258653, ENSG00000258674, ENSG00000258704, ENSG00000258777, ENSG00000258790, ENSG00000258793, ENSG00000258924, ENSG00000258941, ENSG00000258957, ENSG00000258993, ENSG00000258999, ENSG00000259023, ENSG00000259053, ENSG00000259054, ENSG00000259060, ENSG00000259066, ENSG00000259080, ENSG00000259088, ENSG00000259130,
ENSG00000259132, ENSG00000259164, ENSG00000259215, ENSG00000259316, ENSG00000259319, ENSG00000259347, ENSG00000259349, ENSG00000259353, ENSG00000259409, ENSG00000259467, ENSG00000259522, ENSG00000259579, ENSG00000259595, ENSG00000259641, ENSG00000259687, ENSG00000259699, ENSG00000259738, ENSG00000259826, ENSG00000259867, ENSG00000259943, ENSG00000260018, ENSG00000260156, ENSG00000260170, ENSG00000260209, ENSG00000260213,
ENSG00000260219, ENSG00000260233, ENSG00000260249, ENSG00000260274, ENSG00000260285, ENSG00000260342, ENSG00000260352, ENSG00000260430, ENSG00000260443, ENSG00000260493, ENSG00000260498, ENSG00000260519, ENSG00000260537, ENSG00000260608, ENSG00000260669, ENSG00000260729, ENSG00000260735, ENSG00000260742, ENSG00000260806, ENSG00000260914, ENSG00000260927, ENSG00000261002, ENSG00000261029, ENSG00000261067, ENSG00000261071,
ENSG00000261202, ENSG00000261220, ENSG00000261242, ENSG00000261348, ENSG00000261423, ENSG00000261427, ENSG00000261431, ENSG00000261459, ENSG00000261485, ENSG00000261553, ENSG00000261575, ENSG00000261691, ENSG00000261759, ENSG00000261832, ENSG00000261884, ENSG00000261886, ENSG00000262001, ENSG00000262294, ENSG00000262304, ENSG00000262560, ENSG00000262583, ENSG00000262633, ENSG00000262660, ENSG00000262728, ENSG00000262772,
ENSG00000262801, ENSG00000262879, ENSG00000263020, ENSG00000263063, ENSG00000263096, ENSG00000263212, ENSG00000263293, ENSG00000263307, ENSG00000263809, ENSG00000263884, ENSG00000263934, ENSG00000264538, ENSG00000264630, ENSG00000264668, ENSG00000264772, ENSG00000264845, ENSG00000264920, ENSG00000265342, ENSG00000265451, ENSG00000265799, ENSG00000266155, ENSG00000266501, ENSG00000266527, ENSG00000266575, ENSG00000266913,
ENSG00000266929, ENSG00000267001, ENSG00000267002, ENSG00000267022, ENSG00000267110, ENSG00000267120, ENSG00000267140, ENSG00000267144, ENSG00000267174, ENSG00000267179, ENSG00000267188, ENSG00000267228, ENSG00000267261, ENSG00000267280, ENSG00000267312, ENSG00000267314, ENSG00000267321, ENSG00000267322, ENSG00000267334, ENSG00000267340, ENSG00000267360, ENSG00000267385, ENSG00000267422, ENSG00000267446, ENSG00000267477,
ENSG00000267519, ENSG00000267530, ENSG00000267581, ENSG00000267598, ENSG00000267676, ENSG00000267699, ENSG00000267737, ENSG00000267740, ENSG00000267764, ENSG00000267827, ENSG00000267858, ENSG00000267986, ENSG00000268107, ENSG00000268133, ENSG00000268173, ENSG00000268186, ENSG00000268230, ENSG00000268364, ENSG00000268400, ENSG00000268744, ENSG00000268750, ENSG00000268790, ENSG00000268858, ENSG00000268870, ENSG00000269019,
ENSG00000269026, ENSG00000269054, ENSG00000269145, ENSG00000269303, ENSG00000269307, ENSG00000269403, ENSG00000269514, ENSG00000269533, ENSG00000269590, ENSG00000269749, ENSG00000269859, ENSG00000269921, ENSG00000270024, ENSG00000270084, ENSG00000270136, ENSG00000270149, ENSG00000270177, ENSG00000270316, ENSG00000270332, ENSG00000270562, ENSG00000270604, ENSG00000270673, ENSG00000270775, ENSG00000271002, ENSG00000271040,
ENSG00000271100, ENSG00000271380, ENSG00000271430, ENSG00000271576, ENSG00000271581, ENSG00000271616, ENSG00000271784, ENSG00000271855, ENSG00000271857, ENSG00000271888, ENSG00000271918, ENSG00000271991, ENSG00000272086, ENSG00000272104, ENSG00000272145, ENSG00000272162, ENSG00000272172, ENSG00000272192, ENSG00000272273, ENSG00000272277, ENSG00000272282, ENSG00000272346, ENSG00000272384, ENSG00000272438, ENSG00000272502,
ENSG00000272523, ENSG00000272524, ENSG00000272525, ENSG00000272556, ENSG00000272562, ENSG00000272617, ENSG00000272645, ENSG00000272647, ENSG00000272662, ENSG00000272677, ENSG00000272721, ENSG00000272734, ENSG00000272741, ENSG00000272752, ENSG00000272762, ENSG00000272772, ENSG00000272822, ENSG00000272865, ENSG00000272869, ENSG00000272888, ENSG00000272916, ENSG00000272931, ENSG00000273015, ENSG00000273025, ENSG00000273062,
ENSG00000273066, ENSG00000273084, ENSG00000273154, ENSG00000273155, ENSG00000273171, ENSG00000273179, ENSG00000273269, ENSG00000273299, ENSG00000273341, ENSG00000273345, ENSG00000273432, ENSG00000273472, ENSG00000273674, ENSG00000274086, ENSG00000274259, ENSG00000274322, ENSG00000274430, ENSG00000274605, ENSG00000274732, ENSG00000274760, ENSG00000274922, ENSG00000275161, ENSG00000275198, ENSG00000275294, ENSG00000275613,
ENSG00000275646, ENSG00000275674, ENSG00000275784, ENSG00000276089, ENSG00000276116, ENSG00000276302, ENSG00000276418, ENSG00000276470, ENSG00000276685, ENSG00000276784, ENSG00000276805, ENSG00000276991, ENSG00000277072, ENSG00000277112, ENSG00000277142, ENSG00000277460, ENSG00000277511, ENSG00000277602, ENSG00000277782, ENSG00000278013, ENSG00000278050, ENSG00000278144, ENSG00000278400, ENSG00000278487, ENSG00000278952,
ENSG00000278953, ENSG00000278991, ENSG00000279048, ENSG00000279114, ENSG00000279126, ENSG00000279140, ENSG00000279248, ENSG00000279257, ENSG00000279320, ENSG00000279330, ENSG00000279407, ENSG00000279491, ENSG00000279584, ENSG00000279602, ENSG00000279613, ENSG00000279650, ENSG00000279673, ENSG00000279689, ENSG00000279691, ENSG00000279692, ENSG00000279708, ENSG00000279742, ENSG00000279799, ENSG00000279852, ENSG00000279859,
ENSG00000279865, ENSG00000279879, ENSG00000279901, ENSG00000279988, ENSG00000280003, ENSG00000280040, ENSG00000280046, ENSG00000280057, ENSG00000280129, ENSG00000280139, ENSG00000280151, ENSG00000280161, ENSG00000280186, ENSG00000280194, ENSG00000280211, ENSG00000280233, ENSG00000280245, ENSG00000280277, ENSG00000280299, ENSG00000280303, ENSG00000280311, ENSG00000280326, ENSG00000280331, ENSG00000280365, ENSG00000280367,
ENSG00000280426, ENSG00000280440, ENSG00000280530, ENSG00000280671, ENSG00000280893, ENSG00000280987, ENSG00000281010, ENSG00000281039, ENSG00000281311, ENSG00000281348, ENSG00000281501, ENSG00000281676, ENSG00000282836, ENSG00000282870, ENSG00000282988, ENSG00000282996, ENSG00000283023, ENSG00000283189, ENSG00000283208, ENSG00000283234, ENSG00000283263, ENSG00000283299, ENSG00000283321, ENSG00000283352, ENSG00000283515,
ENSG00000283549, ENSG00000283563, ENSG00000283590, ENSG00000283635, ENTPD1-AS1, ENTPD3-AS1, ENTPD7, ENTR1, ENTREP3, ENY2, EOGT, EOLA2, EOLA2-DT, EOMES, EP300, EP400, EP400P1, EPB41L2, EPB41L4B, EPB41L5, EPC1-AS1, EPC2, EPCAM, EPCIP-AS1, EPDR1,
EPGN, EPHA1, EPHA2, EPHB3, EPHB4, EPHX1, EPHX2, EPIC1, EPM2A, EPM2AIP1, EPN1, EPN3, EPRS1, EPS15-AS1, EPS8, EPS8L2, EPS8L3, ERAP1, ERBB2, ERBB3, ERBIN, ERC1, ERCC1, ERCC3, ERCC5,
ERCC6, ERCC6L2, ERCC6L2-AS1, ERG28, ERGIC1, ERGIC3, ERI1, ERI2, ERICH6-AS1, ERLEC1, ERLIN2, ERLN, ERLNC1, ERMARD, ERN1, ERO1B, ERP29, ERP44, ERRFI1, ERV3-1, ERVK3-1, ESCO1, ESD, ESF1, ESR1,
ESRP2, ESRRA, ESRRG, ESS2, ESYT1, ESYT2, ESYT3, ETAA1, ETF1, ETFA, ETFBKMT, ETFDH, ETFRF1, ETNK1, ETNK1-DT, ETNK2, ETS1, ETS2, ETV3, ETV4, ETV5, EVA1A-AS, EVI2A, EVPL, EWSR1,
EXD1, EXD2, EXD3, EXO1, EXOC1, EXOC2, EXOC3, EXOC3L1, EXOC3L4, EXOC5, EXOC7, EXOC8, EXOG, EXOSC10, EXOSC3, EXOSC4, EXOSC5, EXOSC6, EXOSC9, EXPH5, EXT1, EXTL2, EXTL3, EXTL3-AS1, EYA2,
EYS, EZH2, EZR, F11R, F12, F2, F8, FAAP100, FAAP20, FAAP24, FABP1, FABP5P3, FADD, FADS1, FADS2, FAF1, FAF2, FAHD2A, FAIM, FAM107B, FAM110A, FAM110B, FAM110C, FAM111A, FAM111A-DT,
FAM114A2, FAM117A, FAM117B, FAM120B, FAM131A, FAM133B, FAM13A, FAM13C, FAM149B1, FAM157A, FAM168A, FAM169A, FAM174A, FAM174A-DT, FAM174C, FAM186A, FAM187A, FAM193A, FAM204A, FAM217B, FAM21EP, FAM222B, FAM227A, FAM227B, FAM228B,
FAM234A, FAM24B, FAM32A, FAM3A, FAM3C, FAM43A, FAM50B, FAM76B, FAM81A, FAM86EP, FAM86HP, FAM8A1, FAM9B, FAN1, FANCA, FANCD2, FANCE, FANCI, FANCL, FANK1, FARP1, FARS2-AS1, FARSA, FAS, FASTKD1,
FASTKD2, FASTKD3, FASTKD4, FASTKD5, FAUP4, FAXC, FBF1, FBH1, FBLN1, FBN3, FBRS, FBXL12, FBXL13, FBXL14, FBXL17, FBXL18, FBXL19, FBXL2, FBXL20, FBXL4, FBXL5, FBXL6, FBXL8, FBXL9P, FBXO16,
FBXO21, FBXO22, FBXO25, FBXO28, FBXO31, FBXO33, FBXO34, FBXO34-AS1, FBXO36, FBXO38, FBXO43, FBXO45, FBXO46, FBXO48, FBXO5, FBXO7, FBXO8, FBXO9, FBXW2, FBXW5, FBXW7, FBXW8, FBXW9, FCF1, FCGR2A,
FCGRT, FCHO1, FCHO2, FCHSD1, FCHSD2, FCSK, FDFT1, FDPS, FDX2, FDXR, FEM1A, FEM1B, FEN1, FER, FERMT1, FERMT2, FEZ2, FGA, FGD4, FGD5-AS1, FGD6, FGF18, FGFR1OP2, FGFRL1, FGGY,
FGL1, FH, FHIT, FHL1P1, FHL3, FHOD1, FIBP, FICD, FIG4, FIGNL1, FILNC1, FIRRM, FIS1, FITM1, FITM2, FKBP14, FKBP15, FKBP1A, FKBP2, FKBP3, FKBP4, FKBP9, FKTN, FKTN-AS1, FLG-AS1,
FLII, FLJ33534, FLJ38576, FLNC-AS1, FLOT1, FLOT2, FLT1P1, FLT3LG, FLVCR1, FLVCR1-DT, FLYWCH2, FMC1, FMN1, FMNL1, FMO4, FMO5, FMR1, FMR1-AS1, FN3KRP, FNBP4, FNDC3B, FNIP1, FNTA, FNTB, FO704657.1,
FOS, FOSL2, FOXA2, FOXA3, FOXJ1, FOXJ3, FOXK2, FOXN2, FOXN3, FOXP1, FPGT, FPGT-TNNI3K, FPR1, FRA10AC1, FRAS1, FRAT1, FRAT2, FREM2, FRG1, FRG1-DT, FRG1BP, FRG1CP, FRG1HP, FRK, FRMD3-AS1,
FRMD4B, FRMD6, FRMD8, FRRS1, FRS2, FRS3, FRY, FSAF1, FSCN1, FSD1, FSD1L, FSIP1, FST, FTH1, FTL, FTO, FTSJ3, FUBP1, FUBP3, FUNDC2, FUOM, FUS, FUT2, FUT5, FUT6,
FUT8, FUZ, FXYD5, FYN, FYRD1, FYTTD1, FZD1, FZD2, FZD4, FZD4-DT, FZD5, FZR1, G2E3, G3BP1, G3BP2, G6PD, GABARAP, GABBR2, GABPA, GABPB1, GABPB2, GABRE, GADD45A, GADD45B, GAK,
GALE, GALK1, GALK2, GALM, GALNS, GALNT10, GALNT2, GALNT6, GALNT7, GAN, GANAB, GANC, GAPDH, GAPVD1, GAR1, GAR1-DT, GARRE1, GARS1, GART, GAS2, GAS5, GASK1A, GASK1B-AS1, GATA6, GATA6-AS1,
GATAD1, GATAD2A, GATB, GATC, GATM, GBA1, GBA2, GCAT, GCAWKR, GCFC2, GCLC, GCN1, GCNT2, GDAP1, GDAP2, GDE1, GDF15, GDF5, GDF9, GDI2, GEM, GEMIN5, GEMIN6, GEMIN7, GEMIN8,
GEN1, GET4, GFI1, GFM1, GFM2, GFOD2, GFOD3P, GFUS, GGA1, GGACT, GGCT, GGCTP1, GGCX, GGH, GGNBP2, GGPS1, GGT1, GGT6, GGT7, GHDC, GHET1, GHITM, GHRL, GID8, GIHCG,
GIN1, GINS1, GINS2, GINS3, GIPC2, GIT2, GJC2, GJC3, GLB1, GLB1L, GLCCI1, GLCE, GLDC, GLE1, GLI3, GLI4, GLIPR1L2, GLIS2, GLIS2-AS1, GLO1, GLOD5, GLRX, GLRX2, GLRX3, GLRX5,
GLS, GLT8D1, GLT8D2, GLTC1, GLTP, GLTPD2, GLUD1, GLUD1P2, GLUD1P3, GLUL, GLYATL1-AS1, GLYCTK, GLYR1, GM2A, GMDS, GMEB1, GMFB, GMPPA, GMPS, GNA12, GNAI2, GNAI3, GNAL, GNAS, GNB1L,
GNG12-AS1, GNG4, GNL1, GNL2, GNL3, GNL3L, GNPAT, GNPDA1, GNPDA2, GNPNAT1, GNS, GOLGA1, GOLGA3, GOLGA4, GOLGA4-AS1, GOLGA5, GOLGA7, GOLGB1, GOLIM4, GOLM2, GOLPH3, GOLPH3L, GOLT1B, GON4L, GON7,
GOPC, GORASP2, GOSR1, GOSR2, GOT1, GOT1-DT, GOT2, GP2, GPAA1, GPALPP1, GPANK1, GPAT3, GPAT4, GPATCH11, GPATCH2, GPATCH2L, GPATCH3, GPATCH4, GPATCH8, GPBP1, GPBP1L1, GPCPD1, GPHN, GPI, GPKOW,
GPN1, GPN2, GPN3, GPNMB, GPR107, GPR108, GPR137, GPR137C, GPR155, GPR160, GPR180, GPR199P, GPR35, GPR37L1, GPRC5C, GPRC5D-AS1, GPS2, GPSM3, GPX1, GPX4, GRAMD1A, GRAMD1B, GRAMD1C, GRAMD4, GRB2,
GRB7, GREB1, GRHL1, GRIPAP1, GRK6, GRN, GRPEL1, GRPEL2, GRSF1, GRTP1, GRWD1, GSAP, GSDMD, GSE1, GSK3B, GSK3B-DT, GSKIP, GSPT1, GSS, GSTA4, GSTCD, GSTK1, GSTM4, GSTO1, GSTO2,
GSTP1, GSTZ1, GTF2A1, GTF2A1-AS1, GTF2B, GTF2E1, GTF2F1, GTF2F2, GTF2H1, GTF2H2C, GTF2H3, GTF2I, GTF2IP12, GTF2IRD1P1, GTF2IRD2B, GTF3C1, GTF3C2, GTF3C2-AS2, GTF3C3, GTF3C5, GTF3C6, GTPBP2, GTPBP3, GTPBP4, GTPBP8,
GTSE1, GTSE1-DT, GUCD1, GUF1, GUK1, GUSB, GUSBP1, GUSBP2, GVQW3, GXYLT1, GYG1, GYS1, GZF1, H1-10, H1-2, H1-4, H1-5, H2AC12, H2AC13, H2AC15, H2AC16, H2AC17, H2AC20, H2AC21, H2AC25,
H2AC4, H2AC7, H2AX, H2AZ1, H2BC12, H2BC13, H2BC15, H2BC16P, H2BC17, H2BC21, H2BC5, H2BC7, H2BC9, H3-3A, H3-3B, H3C1, H3C12, H3C4, H4C1, H4C11, H4C12, H4C16, H4C2, H4C4, H4C5,
H4C8, H6PD, HACL2, HADHA, HADHB, HAGLR, HAL, HAPLN2, HAPSTR1, HARBI1, HARS1, HARS2, HAS3, HASPIN, HAT1, HAUS2, HAUS3, HAUS4, HAUS6, HAUS8, HAX1, HBP1, HCCAT5, HCCS-DT, HCFC1,
HCFC1R1, HCG15, HCG18, HCG20, HCG9, HCP5, HCST, HDAC1, HDAC11, HDAC5, HDAC7, HDAC8, HDDC2, HDGF, HDHD2, HDHD5, HDHD5-AS1, HDLBP, HEATR1, HEATR5A, HEATR5A-DT, HEATR5B, HEBP2, HECTD1, HECTD2,
HECTD4, HEG1, HEIH, HELB, HELLS, HELQ, HELZ, HEMK1, HEMK2, HERC1, HERC3, HERC4, HERC5, HERPUD1, HERPUD2, HERPUD2-AS1, HES1, HES6, HEXA, HEXA-AS1, HEXB, HEXIM1, HEXIM2-AS2, HGH1, HHAT,
HHATL, HIBCH, HIC1, HIF1AN, HIGD2B, HIKESHI, HILPDA, HILPDA-AS1, HINT1, HINT3, HIP1, HIPK1, HIPK1-AS1, HIRA, HIRIP3, HISLA, HIST1H3B, HIVEP1, HJURP, HJV, HK2, HK2-DT, HLA-B, HLA-DMA, HLA-E,
HLCS, HLCS-AS1, HLF, HM13, HMBOX1, HMBS, HMGA1, HMGB1, HMGB2, HMGCR, HMGCS1, HMGN4, HMGXB3, HMGXB4, HMOX2, HNF1A, HNF1A-AS1, HNF4G, HNMT, HNRNPA0, HNRNPA1, HNRNPA2B1, HNRNPAB, HNRNPD, HNRNPDL,
HNRNPF, HNRNPH1, HNRNPL, HNRNPLL, HNRNPU, HNRNPUL1, HNRNPUL2, HNRNPUL2-BSCL2, HOMER1, HOMER2, HOMER3, HOMEZ, HOOK2, HOOK3, HOXA10, HOXA10-AS, HOXA6, HOXA9, HOXB7, HOXC-AS1, HOXC13, HOXD1, HPCAL1, HPD, HPF1,
HPN, HPS1, HPS3, HPS5, HPS6, HR, HRAS, HRH1, HRK, HROB, HS1BP3, HS1BP3-IT1, HS3ST3B1, HS3ST5, hsa-mir-423, HSBP1, HSD11B1L, HSD17B1, HSD17B1-AS1, HSD17B11, HSD17B1P1, HSD17B2, HSD17B4, HSD17B8, HSD52,
HSDL2, HSF1, HSP90AA1, HSP90AB1, HSPA14, HSPA1A, HSPA1B, HSPA1L, HSPA4, HSPA5, HSPA5-DT, HSPA6, HSPA8, HSPA9, HSPB1, HSPB6, HSPB9, HSPBAP1, HSPBP1, HSPD1, HSPE1, HSPE1-MOB4, HTATIP2, HTD2, HTRA2,
HUS1, HYAL1, HYAL2, HYCC2, HYKK, HYLS1, HYOU1, HYPK, IARS1, IBA57, IBA57-DT, ICA1, ICA1L, ICAM1, ICAM3, ICAM4, ICE1, ICE2, ID1, ID2, ID2-AS1, ID3, IDE, IDH1, IDH1-AS1,
IDH3A, IDH3B, IDNK, IDS, IER2, IER3, IER3IP1, IER5, IER5L, IFI27L1, IFI27L2, IFI35, IFIT2, IFITM2, IFNAR1, IFNGR1, IFNLR1, IFRD1, IFT122, IFT20, IFT22, IFT25, IFT27, IFT38, IFT43,
IFT46, IFT56, IFT70B, IFT74, IFT74-AS1, IFT80, IFTAP, IGDCC3, IGF1R, IGF2BP1, IGF2BP2, IGF2BP2-AS1, IGF2R, IGFBP6, IGFLR1, IGHMBP2, IGLV3-22, IGSF3, IGSF9, IK, IKBIP, IKBKB, IKBKB-DT, IKBKE, IKBKG,
IKZF3, IKZF4, IL10RB, IL11RA, IL13RA1, IL17RA, IL17RC, IL17RD, IL1RAP, IL1RN, IL23A, IL4R, IL5, IL5RA, IL6R, IL6ST, IL6ST-DT, ILF2, ILK, ILRUN-AS1, IMMP1L, IMMT, IMP3, IMP4, IMPA1,
IMPDH1, IMPDH2, INAFM1, INAVA, INF2, ING1, ING2, ING3, ING4, ING5, INHA, INHBE, INIP, INKA2, INO80, INO80B, INO80B-WBP1, INO80C, INO80E, INPP5A, INPP5E, INPP5K, INPPL1, INSIG2, INSL6,
INTS1, INTS10, INTS11, INTS12, INTS13, INTS14, INTS15, INTS2, INTS3, INTS4, INTS5, INTS6, INTS6-AS1, INTS7, INTS8, INTS9, INVS, IP6K2, IPO11, IPO13, IPO4, IPO5, IPO7, IPO8, IPPK,
IQANK1, IQCB1, IQCH, IQCH-AS1, IQGAP2, IQSEC1, IRAG1-AS1, IREB2, IRF2, IRF2-DT, IRF2BP1, IRF2BP2, IRF2BPL, IRF3, IRF9, IRGQ, IRS1, IRX2, IRX3, IRX4, ISG15, ISG20, ISG20L2, ISL2, ISLR2,
IST1, ISX, ISY1, ISY1-RAB43, ITCH, ITFG1, ITFG2, ITFG2-AS1, ITGA10, ITGA2, ITGA7, ITGA9-AS1, ITGAE, ITGAL, ITGAV, ITGB1, ITGB1-DT, ITGB1BP1, ITGB2, ITGB3BP, ITGB5, ITIH3, ITK, ITM2C, ITPA,
ITPKB, ITPKB-IT1, ITPKC, ITPR1, ITPR1-DT, ITPR2, ITPRID1, ITPRID2, ITPRIP, ITPRIPL2, ITSN1, ITSN2, IVL, IWS1, JADE1, JADE2, JAGN1, JAK1, JAK2, JAK3, JARID2, JDP2, JKAMP, JMJD1C, JMJD4
